# ADOCIAQUINONE B

Organism: Homo sapiens
Source: Probes & Drugs

Targets (5):
- CDC25B (cell division cycle 25B): biochemical pActivity 7.13
- DUSP1 (dual specificity phosphatase 1): cellular pActivity 5.96
- DUSP6 (dual specificity phosphatase 6): biochemical pActivity 5.82
- EPAS1 (endothelial PAS domain protein 1): cellular pActivity 6.02
- HIF1A (hypoxia inducible factor 1 subunit alpha): cellular pActivity 6.02
